# branched-chain amino acid transmembrane transporter activity

Organism: Bos taurus
Source: Gene Ontology annotations
Aspect: molecular function
Evidence codes: IEA electronic annotation

Enables the transfer of branched-chain amino acids from one side of a membrane to the other. Branched-chain amino acids are amino acids with a branched carbon skeleton without rings.

Genes annotated directly (1):
- SLC25A44 (solute carrier family 25 member 44): enables, IEA

Further genes annotated to more specific terms (4):
- SLC38A9 (solute carrier family 38 member 9)
- SLC43A1 (solute carrier family 43 member 1)
- SLC43A2 (solute carrier family 43 member 2)
- SLC6A15 (solute carrier family 6 member 15)

Identifier: GO:0015658
Synonyms: branched-chain aliphatic amino acid transmembrane transporter activity; branched-chain aliphatic amino acid transporter activity
Parent terms: is a carboxylic acid transmembrane transporter activity
Child terms with annotated genes: L-valine transmembrane transporter activity (1); L-isoleucine transmembrane transporter activity (2); L-leucine transmembrane transporter activity (3); branched-chain amino acid:sodium symporter activity (1)
